# positive regulation of platelet-derived growth factor receptor-beta signaling pathway

Organism: Macaca mulatta
Source: Gene Ontology annotations
Aspect: biological process
Evidence codes: IBA biological aspect of ancestor; IEA electronic annotation

Any process that activates or increases the frequency, rate or extent of platelet-derived growth factor receptor-beta signaling pathway.

Genes annotated directly (2):
- HIP1 (huntingtin interacting protein 1): involved in, IEA; IBA
- HIP1R (huntingtin interacting protein 1 related): involved in, IBA; IEA

Identifier: GO:2000588
Synonyms: positive regulation of betaPDGF receptor signaling pathway; positive regulation of PDGF receptor-beta signaling pathway; positive regulation of PDGFR-beta signaling pathway; positive regulation of platelet-derived growth factor receptor-beta signalling pathway
Parent terms: is a positive regulation of platelet-derived growth factor receptor signaling pathway; is a regulation of platelet-derived growth factor receptor-beta signaling pathway
Regulates: positively regulates platelet-derived growth factor receptor-beta signaling pathway
